GO term: regulation of vitamin metabolic process
Species: Mus musculus
Database: Gene Ontology annotations
Description: Any process that modulates the frequency, rate or extent of the chemical reactions and pathways involving a vitamin, one of a number of unrelated organic substances that occur in many foods in small amounts and that are necessary in trace amounts for the normal metabolic functioning of the body.
Identifier: GO:0030656
Synonyms: regulation of vitamin metabolism
Parent terms: is a regulation of small molecule metabolic process
Regulates: regulates vitamin metabolic process
Child terms with annotated genes: positive regulation of vitamin metabolic process (8); negative regulation of vitamin metabolic process (5); regulation of vitamin D biosynthetic process (6); regulation of retinoic acid biosynthetic process (7)
Aspect: biological process
Evidence codes: IMP mutant phenotype

Genes annotated directly (1):
- Cd320 (CD320 antigen): acts upstream of or within, IMP (regulates vitamin metabolic process) PMID:23430977

Further genes annotated to more specific terms (13):
Gfi1, Ifng, Nfkb1, Prmt3, Rdh1, Rdh10, Rdh16, Rdh16f2, Rdh19, Rdh9, Snai1, Snai2, Tnf
